Compound: tolebrutinib
Species: Homo sapiens
Database: Probes & Drugs

Targets (4):
- BTK (Bruton tyrosine kinase): inhibitor; biochemical pActivity 7.67; cellular pActivity 8.68; drug target
- CD69 (CD69 molecule): biochemical pActivity 6.7
- EGFR (epidermal growth factor receptor): cellular pActivity 7.13
- TEC (tec protein tyrosine kinase): cellular pActivity 8.11
